# attachment of meiotic spindle microtubules to kinetochore

Organism: Bos taurus
Source: Gene Ontology annotations
Aspect: biological process
Evidence codes: IEA electronic annotation

The cellular process in which spindle microtubules become physically associated with the proteins making up the kinetochore complex in meiosis.

Genes annotated directly (1):
- KNL1 (kinetochore scaffold 1): involved in, IEA

Identifier: GO:0051316
Synonyms: attachment of spindle microtubules to meiotic chromosome
Parent terms: is a attachment of spindle microtubules to kinetochore; is a meiotic cell cycle process; part of meiotic metaphase chromosome alignment
